GO term: trehalose metabolic process
Species: Candida parapsilosis CDC317
Database: Gene Ontology annotations
Description: The chemical reactions and pathways involving trehalose, a disaccharide that consists of two molecules of glucose and is isomeric with sucrose.
Identifier: GO:0005991
Synonyms: mycose metabolic process; mycose metabolism; mykose metabolic process; mykose metabolism; trehalose metabolism
Parent terms: is a disaccharide metabolic process
Child terms with annotated genes: trehalose biosynthetic process (1); trehalose catabolic process (1)
Aspect: biological process
Evidence codes: IEA electronic annotation

Genes annotated directly (3):
- NTC1: acts upstream of or within, IEA
- TPS1 (alpha,alpha-trehalose-phosphate synthase (UDP-forming) TPS1): acts upstream of or within, IEA
- TPS2 (trehalose-phosphatase): acts upstream of or within, IEA

Further genes annotated to more specific terms (1):
- ATC1 (alpha,alpha-trehalase)
